retinoic acid biosynthetic process (GO:0002138)
Mus musculus, miEAA, GO Annotations indirect mature

microRNAs (5):
- mmu-let-7b-5p
- mmu-miR-200b-3p
- mmu-miR-200c-3p
- mmu-miR-429-3p
- mmu-miR-686
